Organism: Homo sapiens
Source: KEA3, STRING library
Content: functional partners from STRING

Associated proteins (2523):
A1BG, A1BG-AS1, AAK1, AASDH, ABCA1, ABCA2, ABCA3, ABCB1, ABCC1, ABCG2, ABI1, ABI2, ABI3, ABL2, ABO, ABR, ACAD11, ACAP1, ACSL5, ACSL6, ACTA1, ACTA2, ACTB, ACTC1, ACTG1,
ACTG2, ACTL6A, ACTN1, ACTR2, ACTR3, ACTR3B, ACTR3C, ADAM15, ADAM17, ADARB1, ADCK1, ADD3, ADGRA3, ADGRL3, AFDN, AFF1, AFF3, AFF4, AGO2, AGRN, AGTR1, AHI1, AHSA1, AICDA, AIF1L,
AIMP2, AK1, AKAP13, AKAP3, AKAP4, AKT1, AKT2, AKT3, ALB, ALDH18A1, ALG1, ALG11, ALG1L1P, ALG1L2, ALG2, ALK, ALLC, ALOX5, ALOX5AP, ALPG, ALPI, ALPL, ALPP, AMH, AMOTL1,
AMOTL2, ANAPC13, ANAPC2, ANGPT1, ANGPT2, ANKHD1, ANKRA2, ANKRD1, ANKRD17, ANKRD28, ANKRD46, ANKRD52, ANKRD54, ANKS6, ANPEP, ANXA5, AP2A1, AP2B1, AP2M1, APAF1, APBB1, APBB1IP, APBB3, APC, APC2,
APEX1, APEX2, APOB, APOE, APP, APPL1, APPL2, AR, ARAF, ARF1, ARF3, ARF4, ARF5, ARF6, ARFGEF2, ARHGAP11A, ARHGAP11B, ARHGAP17, ARHGAP20, ARHGAP35, ARHGAP36, ARHGAP6, ARHGEF1, ARHGEF11, ARHGEF12,
ARHGEF18, ARHGEF2, ARHGEF25, ARHGEF28, ARHGEF3, ARHGEF40, ARID1A, ARID1B, ARID5B, ARL1, ARL10, ARL11, ARL13B, ARL14, ARL15, ARL16, ARL17A, ARL17B, ARL3, ARL4A, ARL4C, ARL4D, ARL5A, ARL5B, ARL5C,
ARL6, ARL8A, ARL8B, ARL9, ARMCX2, ARPC1A, ARRB1, ARRB2, ASB1, ASB16, ASPG, ASPM, ASRGL1, ASS1, ASXL1, ATAD2B, ATF1, ATF2, ATF3, ATF4, ATF7IP, ATG12, ATG16L2, ATG3, ATG5,
ATG7, ATIC, ATM, ATN1, ATP1A3, ATP7A, ATR, ATRIP, ATRX, ATXN2, ATXN2L, AURKA, AURKB, AVP, AXIN1, AXIN2, AXL, AZI2, B2M, BAALC, BACE1, BACH2, BAD, BAG1, BAG3,
BAIAP2, BANF1, BARD1, BAX, BAZ1A, BAZ1B, BAZ2A, BAZ2B, BBC3, BCAR1, BCAS3, BCAS4, BCAT2, BCL10, BCL11B, BCL2, BCL2A1, BCL2L1, BCL2L11, BCL2L2, BCL3, BCL6, BCLAF1, BCOR, BCORL1,
BCR, BDNF, BECN1, BFAR, BGLAP, BID, BIK, BIN1, BIN2, BIRC2, BIRC3, BIRC5, BIRC6, BIRC7, BLK, BLNK, BMF, BMI1, BMP10, BMP15, BMP2, BMP2K, BMP3, BMP4, BMP5,
BMP6, BMP7, BMP8A, BMP8B, BNIP2, BNIP3L, BPTF, BRAF, BRCA1, BRCA2, BRD2, BRD3, BRD4, BRD8, BRDT, BRK1, BRPF3, BTG2, BTK, BTLA, BTRC, BUB1B, BUB1B-PAK6, C1QBP, C3,
C8B, CA2, CABLES1, CABLES2, CACUL1, CALM1, CALM3, CALR, CAMK2B, CAMK2D, CAMK2G, CAND1, CAP1, CAP2, CARD10, CARD11, CARM1, CARMIL3, CARTPT, CASK, CASKIN2, CASP2, CASP3, CASP6, CASP7,
CASP8, CASP8AP2, CASP9, CAT, CAV1, CBFB, CBL, CBLB, CBLC, CCDC141, CCDC6, CCDC70, CCL2, CCL3, CCN2, CCNA1, CCNA2, CCNB1, CCNB2, CCNC, CCND1, CCND2, CCND3, CCNE1, CCNE2,
CCNG1, CCNG2, CCNH, CCNT1, CCNT2, CCT4, CD19, CD1A, CD1B, CD1C, CD1D, CD1E, CD2, CD200, CD22, CD24, CD27, CD274, CD28, CD2AP, CD33, CD34, CD38, CD4, CD40,
CD40LG, CD44, CD5, CD52, CD58, CD68, CD7, CD70, CD79A, CD79B, CD81, CD9, CDC20, CDC25A, CDC25B, CDC25C, CDC27, CDC34, CDC37, CDC37L1, CDC42, CDC45, CDC6, CDC7, CDH1,
CDH15, CDH17, CDH2, CDH4, CDH5, CDK1, CDK12, CDK14, CDK15, CDK16, CDK17, CDK18, CDK2, CDK20, CDK3, CDK4, CDK5, CDK6, CDK7, CDK8, CDKN1A, CDKN1B, CDKN1C, CDKN2A, CDKN2B,
CDKN2C, CDKN2D, CDKN3, CDON, CDT1, CEACAM6, CEBPA, CEBPB, CEBPD, CEBPE, CECR2, CELSR3, CENPA, CENPE, CENPF, CEP43, CEP85L, CERS1, CFL1, CFL2, CFLAR, CHD7, CHEK1, CHEK2, CHIC2,
CHKA, CHKB, CHL1, CIP2A, CISH, CIT, CKAP5, CLASP1, CLASP2, CLEC11A, CLIC4, CLIP4, CLK1, CLK4, CNOT3, COBLL1, COL1A1, COL1A2, COL5A1, COTL1, CPLANE2, CPNE1, CPNE2, CRB1, CRB2,
CRBN, CREB1, CREB3L2, CREBBP, CRK, CRKL, CRLF1, CRLF2, CRP, CRTC1, CRY1, CRY2, CSE1L, CSF1, CSF1R, CSF2, CSF2RA, CSF2RB, CSF3, CSF3R, CSNK1A1, CSNK1D, CSNK1E, CSNK2A1, CSNK2A2,
CSNK2B, CTCF, CTDP1, CTLA4, CTNNA1, CTNNA2, CTNNB1, CTNND1, CTNND2, CTRL, CTSG, CTTN, CUL1, CUL2, CUL3, CUL4A, CUL4B, CUL5, CUL7, CUX1, CXCL12, CXCL2, CXCL8, CXCL9, CXCR4,
CYBB, CYCS, CYFIP1, CYFIP2, CYLD, CYP2C9, CYP3A4, CYTH2, CYTH3, CYTIP, DAAM1, DAAM2, DAB1, DAB2, DAPK1, DAXX, DBN1, DCAF7, DCC, DCLRE1A, DCLRE1B, DCLRE1C, DCXR, DDB1, DDB2,
DDI2, DDIT3, DDR1, DDR2, DDX10, DDX17, DDX3X, DDX41, DDX5, DECR1, DEK, DENND2B, DENR, DERL1, DERL2, DERL3, DFFA, DHFR, DHRS2, DIABLO, DIAPH1, DIAPH2, DIAPH3, DICER1, DIRAS1,
DIRAS2, DIRAS3, DLG1, DLG2, DLG3, DLG4, DLG5, DLGAP1, DLGAP4, DMC1, DMD, DNAJB1, DNAJC14, DNAJC27, DNAJC6, DNASE1L2, DNM1, DNM1L, DNM2, DNM3, DNMBP, DNMT1, DNMT3A, DNMT3B, DNTT,
DOCK1, DOCK2, DOCK3, DOCK4, DOCK5, DOK1, DOK2, DOK3, DOK4, DOK5, DOK6, DOK7, DOT1L, DPM1, DPP4, DRD2, DRG1, DROSHA, DSCAM, DSCAML1, DSTN, DUOX1, DUSP1, DUSP12, DUSP13B,
DUSP15, DUSP2, DUSP21, DUSP3, DUSP4, DUSP5, DUSP6, DUSP7, DUX4, DUX4L1, DUX4L2, DUX4L3, DUX4L4, DUX4L5, DUX4L6, DUX4L7, DUX4L8, DVL1, DVL2, DVL3, DYRK1A, DYRK2, E2F1, E2F2, E2F3,
E2F4, E2F5, E2F6, E2F7, E2F8, E4F1, EBF1, ECT2L, EDN1, EEF1G, EEF2, EFNA1, EFNA2, EFNA3, EFNA4, EFNA5, EFNB1, EFNB2, EFNB3, EFS, EGF, EGFL7, EGFLAM, EGFR, EGR1,
EGR2, EHBP1L1, EIF2A, EIF3A, EIF4B, EIF4E, EIF4EBP1, EIF4G1, EIF4G2, EIF4G3, ELANE, ELAVL1, ELK4, ELL, ELMO1, ELMO2, ELMO3, ELN, EMD, EML1, EML2, EML4, ENAH, ENG, ENO1,
ENO2, EP300, EPB41, EPHA1, EPHA10, EPHA2, EPHA3, EPHA4, EPHA5, EPHA6, EPHA7, EPHA8, EPHB1, EPHB2, EPHB3, EPHB4, EPHB6, EPO, EPOR, EPS15, EPS15L1, EPS8, EPS8L1, EPS8L2, EPS8L3,
ERAS, ERBB2, ERBB3, ERBB4, ERCC1, ERCC3, ERCC5, ERCC6, ERLEC1, ERRFI1, ESR1, ESR2, ESRRA, ESRRB, ESRRG, ETNK1, ETNK2, ETS1, ETS2, ETV1, ETV4, ETV6, EVL, EVPL, EWSR1,
EXO1, EYA1, EYA2, EYA3, EYA4, EYS, EZH2, EZR, F2, FADD, FAM174C, FANCA, FANCD2, FANCE, FANCG, FANCL, FAS, FASLG, FAXC, FBN1, FBXL19, FBXO7, FBXW11, FBXW7, FCGR1A,
FCGR2B, FCHO1, FCHO2, FCRLA, FEM1B, FEN1, FERD3L, FES, FGF2, FGFR1, FGFR1OP2, FGFR2, FGFR3, FGR, FHDC1, FHIT, FIBCD1, FIP1L1, FJX1, FKBP10, FKBP11, FKBP14, FKBP15, FKBP1A, FKBP1B,
FKBP1C, FKBP2, FKBP3, FKBP4, FKBP5, FKBP6, FKBP7, FKBP8, FKBP9, FLII, FLNA, FLNC, FLOT1, FLT1, FLT3, FLT3LG, FLT4, FMN1, FMN2, FMNL1, FMR1, FN1, FNBP1, FNBP1L, FNDC1,
FOS, FOSL1, FOSL2, FOXA1, FOXF2, FOXK1, FOXL2, FOXM1, FOXN3, FOXO1, FOXO3, FOXO4, FOXP1, FOXP3, FRAT1, FRAT2, FRMPD2, FRS2, FRS3, FRY, FRYL, FUS, FUT4, FUT8, FXR1,
FXR2, FYB1, FYN, FZD1, FZD2, FZD7, FZD8, FZD9, G3BP2, GAB1, GAB2, GAB3, GAB4, GAD1, GADD45A, GAK, GAPDH, GAS2, GAS6, GAS7, GATA1, GATA2, GATA3, GATA4, GATA5,
GATA6, GDF1, GDF10, GDF11, GDF15, GDF2, GDF3, GDF5, GDF6, GDF7, GDF9, GEM, GFI1, GFI1B, GGT1, GGT2P, GGTLC3, GIPC1, GIT2, GLI1, GLI2, GLI3, GLIS2, GMNN, GMPS,
GNA11, GNA12, GNAI1, GNAQ, GNAS, GNB2, GNL3, GNL3L, GNRHR, GOLGA4, GOPC, GP1BA, GPN2, GPR132, GPT, GPT2, GPX1, GRAP, GRAP2, GRAPL, GRB10, GRB14, GRB2, GRB7, GRID2IP,
GRIN2D, GRIP1, GRIP2, GRK2, GRK3, GRN, GSK3B, GSN, GSTP1, GSX2, GTF2B, GTF2F1, GTF2I, GTF3A, GUK1, GULP1, GUSB, GYPA, GYS1, GYS2, GZMB, H1-0, H1-5, H2AX, H2AZ1,
H2AZ2, H2BC21, H3-3A, H3-3B, H3-7, H3C1, H3C10, H3C11, H3C12, H3C2, H3C7, H3C8, H4C1, H4C11, H4C12, H4C13, H4C14, H4C15, H4C16, H4C2, H4C3, H4C4, H4C5, H4C6, H4C8,
H4C9, HACE1, HBD, HCK, HCLS1, HCN2, HCN4, HDAC1, HDAC2, HDAC3, HDAC4, HDAC6, HDAC7, HDAC9, HDC, HECW2, HELT, HELZ2, HFE, HGF, HGS, HIC1, HIF1A, HIPK2, HIPK4,
HLF, HMBS, HMCN1, HMCN2, HMGA2, HMOX1, HNF1A, HNF4A, HNRNPA1, HNRNPA2B1, HNRNPC, HNRNPDL, HNRNPK, HOXA10, HOXA7, HOXA9, HOXB4, HOXC13, HOXC8, HOXD11, HOXD13, HPGDS, HPRT1, HRAS, HSP90AA1,
HSP90AB1, HSP90B1, HSPA1A, HSPA1B, HSPA1L, HSPA2, HSPA4, HSPA5, HSPA8, HSPB1, HSPB2, HSPB3, HSPBP1, HSPD1, HSPE1, HSPG2, HTT, HUNK, HUS1, HUWE1, HYAL2, ICAM1, ICE2, ID1, IDH1,
IDH2, IFIH1, IFNA1, IFNA13, IFNA17, IFNA2, IFNA21, IFNG, IFT122, IGBP1, IGDCC3, IGDCC4, IGF1, IGF1R, IGF2, IGHV3-11, IGHV3-15, IGHV3-43D, IGHV4-38-2, IGLL1, IGLL5, IGSF9B, IHH, IKBKG, IKZF1,
IKZF2, IKZF3, IL10, IL11, IL15, IL16, IL2, IL2RA, IL2RB, IL3, IL3RA, IL4, IL5, IL6, IL7, IL7R, ILK, ILKAP, INF2, ING1, INHA, INHBA, INHBB, INHBC, INHBE,
INPP5B, INPP5D, INPP5E, INPP5J, INPP5K, INPPL1, INS, INS-IGF2, INSR, IP6K1, IPMK, IRF1, IRF4, IRF8, IRS1, IRS2, IRS4, ISL1, ISYNA1, ITCH, ITGA2B, ITGA3, ITGA5, ITGA6, ITGA7,
ITGAM, ITGAX, ITGB1, ITGB2, ITGB3, ITPKB, ITPKC, ITSN1, ITSN2, JAG1, JAG2, JAK1, JAK2, JAK3, JARID2, JAZF1, JMJD6, JUN, JUP, KALRN, KAT2A, KAT2B, KAT5, KAT6A, KAT6B,
KAT7, KAT8, KBTBD11, KCNF1, KCTD7, KDM1A, KDM5A, KDM5B, KDM5C, KDM6A, KDM6B, KDR, KEAP1, KHDRBS1, KIAA1614, KIAA1755, KIF11, KIF16B, KIF1A, KIF1B, KIF1C, KIF20A, KIF20B, KIF23, KIF26A,
KIF2A, KIF2C, KIF3A, KIF3B, KIF4A, KIF5B, KIF7, KIFC1, KIFC2, KIT, KITLG, KLF4, KLRK1, KMT2A, KMT2B, KMT2D, KPTN, KRAS, LAMA5, LAMC3, LAMP1, LARS1, LASP1, LAT, LATS1,
LATS2, LCK, LCP2, LDB3, LDHA, LDLRAD4, LEF1, LEFTY1, LEFTY2, LGALS3, LGALS4, LGR5, LIG1, LIG3, LIG4, LIMS1, LLGL1, LMNA, LMNB1, LMO1, LMO2, LMTK1, LNX1, LNX2, LONRF2,
LOX, LPA, LPP, LPXN, LRBA, LRFN4, LRGUK, LRIG1, LRIT1, LRIT3, LRP2, LRP5, LRP6, LRP8, LRRC3, LRRC3B, LRRC3C, LRRC59, LRRK1, LRRK2, LTA4H, LTBP2, LYL1, LYN, MAD2L1,
MADD, MAEA, MAGEC2, MAGI3, MALT1, MAP1LC3B, MAP2K1, MAP2K2, MAP2K4, MAP2K5, MAP2K6, MAP2K7, MAP3K1, MAP3K15, MAP3K3, MAP3K5, MAP3K6, MAP4K1, MAP4K2, MAP4K5, MAPK1, MAPK11, MAPK12, MAPK13, MAPK14,
MAPK15, MAPK3, MAPK4, MAPK6, MAPK7, MAPK8, MAPK8IP1, MAPK9, MAPKAPK2, MAPT, MARCKS, MAVS, MBD4, MBP, MCF2, MCF2L, MCF2L2, MCL1, MCM2, MCM4, MCM5, MCM6, MCM7, MDC1, MDK,
MDM2, MDM4, MDS2, MECOM, MED12, MED15, MED25, MEF2A, MEF2C, MEF2D, MEGF10, MEGF6, MEIS1, MELK, MEN1, MERTK, MET, MFSD1, MGAM, MGMT, MIB1, MIB2, MICA, MICAL1, MICAL2,
MINK1, MIOX, MIXL1, MKI67, MLF1, MLH1, MLH3, MLLT1, MLLT10, MLLT11, MLLT3, MLLT6, MME, MMP1, MMP14, MMP2, MMP9, MN1, MND1, MNMIP1, MPDZ, MPL, MPO, MPP1, MPP2,
MPP3, MPP4, MPP7, MRAS, MRE11, MRPL16, MSH2, MSH3, MSH4, MSH5, MSH6, MSI1, MSI2, MSN, MST1R, MSTN, MSX1, MTM1, MTMR1, MTMR2, MTMR3, MTMR4, MTOR, MTTP, MUC1,
MUSK, MUTYH, MX1, MXD1, MYB, MYBL2, MYC, MYCN, MYD88, MYF5, MYF6, MYH11, MYH9, MYL11, MYL2, MYL3, MYL4, MYL9, MYLK, MYO18A, MYO1A, MYO1B, MYO1C, MYO1D, MYO1G,
MYO9B, MYOD1, MYOG, MYOM2, MYSM1, NAA25, NAAA, NAB2, NACC1, NAIP, NAMPT, NANOG, NARS1, NAT8, NAV2, NAV3, NBN, NCAM1, NCF1, NCK1, NCK2, NCKAP1, NCKAP1L, NCKIPSD, NCOA2,
NCOA3, NCOA4, NCOR1, NCOR2, NCR1, NCS1, NCSTN, NEDD4, NEDD4L, NEDD8, NEDD9, NEGR1, NELFB, NEO1, NES, NET1, NEURL1B, NF1, NF2, NFASC, NFAT5, NFE2L2, NFIB, NFKB1, NFKB2,
NFKBIA, NFKBIE, NGF, NGFR, NHEJ1, NHERF1, NHERF2, NHERF4, NIM1K, NKAIN2, NKRF, NKTR, NKX2-1, NKX2-2, NLGN2, NME1, NME4, NME8, NME9, NMT1, NOD1, NODAL, NOL3, NOTCH1, NOTCH2,
NOTCH2NLA, NOTCH3, NOX1, NOX3, NOX4, NOX5, NPAT, NPEPPS, NPM1, NQO1, NQO2, NR0B1, NR0B2, NR1H2, NR1H3, NR1H4, NR1I2, NR1I3, NR2C1, NR2C2, NR2E1, NR2E3, NR2F1, NR2F2, NR2F6,
NR3C1, NR3C2, NR6A1, NRAS, NRG1, NRP1, NSD1, NSD2, NSD3, NSMCE3, NT5C2, NTF3, NTF4, NTN1, NTRK1, NTRK2, NTRK3, NUCB1, NUMA1, NUMB, NUMBL, NUP214, NUP88, NUP98, NYX,
OAZ1, OBSCN, OBSL1, OCRL, ODC1, OGG1, OGN, ORC1, OS9, OSBPL5, OSM, P2RX7, P2RY8, P4HB, PABPN1, PAFAH1B1, PAG1, PAIP1, PAK1, PAK2, PAK3, PAK4, PAK5, PALB2, PALS1,
PALS2, PARD3, PARD3B, PARD6A, PARD6B, PARD6G, PARK7, PARP1, PARP2, PASK, PATJ, PAX2, PAX3, PAX4, PAX5, PAX6, PAX7, PAX8, PAXIP1, PBRM1, PBX1, PCBP2, PCM1, PCNA, PDE4D,
PDGFA, PDGFB, PDGFRA, PDGFRB, PDIA2, PDK1, PDK2, PDLIM1, PDLIM2, PDLIM3, PDLIM4, PDLIM5, PDLIM7, PDP1, PDP2, PDPK1, PDZD11, PDZD2, PDZD7, PDZK1, PEAK1, PECAM1, PELI1, PELI2, PELI3,
PELP1, PEMT, PFDN4, PFN1, PFN2, PFN4, PGF, PGK1, PGR, PHF13, PHF19, PHF23, PHF6, PHLPP2, PI3, PI4KA, PI4KB, PIAS1, PIAS3, PIAS4, PICALM, PID1, PIDD1, PIGA, PIK3AP1,
PIK3C2A, PIK3C2B, PIK3C2G, PIK3C3, PIK3CA, PIK3CB, PIK3CD, PIK3CG, PIK3R1, PIK3R2, PIK3R3, PIM1, PIM2, PIM3, PIN1, PINK1, PKD1, PKDREJ, PKLR, PKM, PKMYT1, PKN2, PKN3, PLCB1, PLCB2,
PLCB3, PLCB4, PLCD1, PLCD3, PLCD4, PLCE1, PLCG1, PLCG2, PLCH1, PLCH2, PLCL1, PLCL2, PLCZ1, PLD1, PLD2, PLEC, PLEK, PLEKHG4, PLEKHG4B, PLEKHG5, PLK1, PLSCR1, PLSCR4, PLXNA1, PLXNB1,
PLXNB2, PLXNC1, PLXND1, PMAIP1, PMEPA1, PML, PMS2, PNISR, POLD1, POLR2A, POLR2F, POM121, POMC, POTEE, POTEF, POTEI, POTEJ, PP2D1, PPARA, PPARD, PPARG, PPEF1, PPEF2, PPID, PPIG,
PPIL6, PPM1A, PPM1B, PPM1D, PPM1E, PPM1F, PPM1G, PPM1K, PPM1L, PPM1N, PPP1CA, PPP1CB, PPP1CC, PPP1R12B, PPP1R12C, PPP1R13B, PPP1R13L, PPP1R8, PPP2CA, PPP2CB, PPP2R1A, PPP2R2A, PPP2R2B, PPP2R3A, PPP2R3B,
PPP2R3C, PPP2R5A, PPP2R5B, PPP2R5C, PPP2R5D, PPP2R5E, PPP3CA, PPP3CB, PPP3CC, PPP4C, PPP5C, PPP5D1P, PPP6C, PPTC7, PRAM1, PRAME, PRDM10, PRDM12, PRDX1, PRDX2, PRDX6, PREB, PRICKLE3, PRKAA1, PRKAA2,
PRKAB1, PRKACA, PRKCB, PRKCD, PRKCQ, PRKCZ, PRKD1, PRKDC, PRKN, PRMT5, PRNP, PROM1, PROX1, PROX2, PRRC1, PRRX1, PRTG, PRTN3, PSEN1, PSIP1, PSKH1, PSMA3, PSMA4, PSMA7, PSMD10,
PSMD4, PSPH, PSTPIP1, PSTPIP2, PTCH1, PTCRA, PTEN, PTGES3, PTGS2, PTK2, PTK2B, PTPA, PTPN1, PTPN11, PTPN12, PTPN13, PTPN14, PTPN18, PTPN2, PTPN20, PTPN21, PTPN22, PTPN23, PTPN3, PTPN4,
PTPN5, PTPN6, PTPN7, PTPN9, PTPRA, PTPRB, PTPRC, PTPRD, PTPRE, PTPRF, PTPRG, PTPRH, PTPRJ, PTPRK, PTPRM, PTPRN, PTPRN2, PTPRO, PTPRQ, PTPRR, PTPRS, PTPRT, PTPRU, PTPRZ1, PTS,
PTTG1, PUM1, PXDN, PXN, QRFP, RAB11A, RAB11B, RAB12, RAB14, RAB25, RAB2A, RAB2B, RAB39A, RAB39B, RAB3IP, RAB42, RAB4A, RAB4B, RAB5A, RAB7A, RAB7B, RABEP1, RABGEF1, RABL2A, RABL2B,
RAC1, RAC2, RAC3, RACK1, RAD17, RAD21, RAD23B, RAD50, RAD51, RAD51B, RAD51C, RAD51D, RAD52, RAD9A, RAF1, RAG1, RAG2, RAI14, RALA, RALB, RALGDS, RALGPS1, RALGPS2, RAN, RANBP2,
RAP1A, RAP1B, RAP1GDS1, RAP2A, RAP2B, RAP2C, RAPGEF1, RAPH1, RAPSN, RARA, RARB, RARG, RARS1, RASA1, RASA3, RASD1, RASD2, RASGRF1, RASGRF2, RASGRP1, RASGRP3, RASL10A, RASL10B, RASL11A, RASL11B,
RASL12, RASSF1, RASSF2, RB1, RBBP8, RBL1, RBM15, RBM17, RBM39, RBPJ, RBX1, RCC1, RCOR1, RCSD1, RCVRN, RDX, RECQL4, REL, RELA, RELN, REM1, REM2, REPS1, RERG, RERGL,
RESP18, RET, RETREG1, RFC3, RGS1, RGS10, RGS11, RGS12, RGS13, RGS14, RGS16, RGS17, RGS18, RGS19, RGS2, RGS20, RGS21, RGS3, RGS4, RGS5, RGS6, RGS7, RGS8, RGS9, RHBDL3,
RHEB, RHEBL1, RHOA, RHOB, RHOBTB1, RHOBTB2, RHOBTB3, RHOC, RHOD, RHOF, RHOG, RHOH, RHOJ, RHOQ, RHOT1, RHOT2, RHOU, RHOV, RICTOR, RIN1, RIN2, RIN3, RIT1, RIT2, RNASEL,
RND1, RND2, RND3, RNF217, ROBO1, ROBO2, ROBO3, ROBO4, ROS1, RPL10, RPL10L, RPL27, RPL30, RPL5, RPLP0, RPLP1, RPN2, RPS21, RPS27A, RPS6, RPS6KA1, RPS6KB1, RPS6KB2, RPTOR, RRAD,
RRAS, RRAS2, RREB1, RRM2B, RTF2, RTL10, RUNX1, RUNX1T1, RUNX2, RUNX3, RWDD2A, RXRA, RXRB, RXRG, RYBP, RYK, S100A2, S100A8, SAG, SAMD1, SAMD5, SAMSN1, SASH1, SASH3, SATB1,
SAV1, SBF2, SCARF2, SCRIB, SCUBE2, SDC1, SDCBP, SDE2, SDHC, SDK2, SEC13, SELE, SELENON, SELL, SELP, SEMA4F, SEMA5A, SEMA5B, SEMA6A, SEMA6C, SEMA6D, SEMA7A, SEPSECS, SERPINA1, SERPINE1,
SESTD1, SET, SETBP1, SETD1A, SETD2, SETD7, SETX, SF1, SFN, SFPQ, SFRP1, SGIP1, SGK1, SGK2, SGK3, SGO1, SH2B2, SH2B3, SH2D1A, SH2D1B, SH2D5, SH3BP1, SH3BP2, SH3GL1, SH3KBP1,
SH3PXD2A, SH3PXD2B, SHANK1, SHANK2, SHB, SHC1, SHC2, SHC3, SHC4, SHD, SHE, SHH, SHROOM2, SHROOM3, SIAH1, SIL1, SIN3A, SIRT1, SIRT4, SKP1, SKP2, SLAMF1, SLC11A1, SLC11A2, SLC22A1,
SLC25A16, SLC27A4, SLC2A1, SLC2A4, SLC33A1, SLC35B2, SLC45A3, SLC66A2, SLC6A7, SLC9A1, SLC9A2, SLIT1, SLIT2, SLIT3, SLX4, SLX4IP, SMAD1, SMAD2, SMAD3, SMAD4, SMAD5, SMAD6, SMAD7, SMAD9, SMARCA4,
SMARCB1, SMARCC1, SMARCC2, SMC1A, SMC3, SMG1, SMN1, SMO, SMUG1, SMYD1, SNAI1, SNAI2, SNCA, SNCAIP, SNW1, SNX12, SNX2, SNX33, SOCS1, SOCS2, SOCS3, SOCS4, SOCS5, SOCS6, SOCS7,
SOD1, SOD2, SORBS1, SORBS2, SORBS3, SOS1, SOS2, SOX12, SOX2, SP1, SP7, SPAG9, SPARC, SPECC1L, SPEG, SPEN, SPHK1, SPHK2, SPI1, SPN, SPNS1, SPNS2, SPNS3, SPO11, SPP1,
SPPL2A, SPRED1, SPRED2, SPRED3, SPRR2A, SPRY2, SPTA1, SPTAN1, SQSTM1, SRC, SRF, SRGAP1, SRGAP2, SRGAP2B, SRGAP2C, SRGAP3, SRPK1, SRPK2, SRPK3, SRPRA, SRRM1, SRSF1, SRSF10, SRSF2, SSBP2,
SSH3, STAG2, STAP1, STARD9, STAT1, STAT2, STAT3, STAT4, STAT5A, STAT5B, STAT6, STIL, STIM1, STK11, STK4, STK40, STMN1, STON2, STRN3, STUB1, SUB1, SUCLG1, SULT2B1, SUMO1, SUMO2,
SURF4, SUV39H1, SUV39H2, SUZ12, SYK, SYNGAP1, SYNJ1, SYNJ2, SYNJ2BP, SYNPO2, SYNPO2L, SYNRG, TAB1, TACC3, TADA2A, TADA2B, TAF1, TAF15, TAF1L, TAF6, TAF6L, TAF7, TAF7L, TAL1, TAL2,
TAMALIN, TASP1, TBCE, TBKBP1, TBL1XR1, TBL2, TBP, TBX1, TCF3, TCF7L2, TCL1A, TCL1B, TCOF1, TCP1, TDG, TEAD1, TEAD2, TEAD4, TEK, TEN1-CDK3, TERF1, TERF2, TERF2IP, TERT, TET2,
TEX47, TFCP2, TFCP2L1, TFDP1, TFE3, TFRC, TGFB1, TGFB1I1, TGFB2, TGFB3, TGFBI, THBS1, THOC5, THPO, THRA, THRB, THY1, TIAM1, TIE1, TJP1, TJP2, TLN1, TLN2, TLR1, TLR10,
TLR2, TLR3, TLR4, TLR5, TLR6, TLR7, TLR8, TLR9, TLX1, TLX3, TMEM63B, TMPO, TMPRSS2, TNF, TNFAIP3, TNFRSF10A, TNFRSF10B, TNFRSF11A, TNFRSF11B, TNFRSF13C, TNFRSF1A, TNFRSF8, TNFSF10, TNFSF11, TNFSF13B,
TNIK, TNK1, TNK2, TNKS, TNKS2, TNS1, TNS2, TNS3, TNS4, TOM1, TOP1, TOP2A, TOPBP1, TOX, TP53, TP53AIP1, TP53BP1, TP53BP2, TP53RK, TP63, TP73, TPMT, TPO, TPR, TPTE,
TPTE2, TRADD, TRAF2, TRAF3, TRAF4, TRAF6, TRAF7, TRAP1, TRIB1, TRIB2, TRIB3, TRIM23, TRIM24, TRIM28, TRIO, TRIP10, TRIP11, TRIP6, TRPS1, TRRAP, TSC1, TSC2, TSKU, TSLP, TSSK1B,
TSSK2, TSSK3, TSSK4, TSSK6, TTBK1, TTK, TTN, TUB, TUBB, TUBB2A, TUBGCP2, TUSC2, TWF1, TWIST1, TWSG1, TXN, TXNDC9, TXNL1, TYK2, TYMS, U2AF1, U2AF1L4, U2AF2, UAP1, UAP1L1,
UBA1, UBASH3B, UBC, UBE2A, UBE2B, UBE2C, UBE2D1, UBE2D2, UBE2D3, UBE2D4, UBE2E1, UBE2E2, UBE2E3, UBE2G1, UBE2I, UBE2J1, UBE2K, UBE2L3, UBE2L6, UBE2N, UBE2O, UBE2R2, UBE2S, UBE2T, UBE2U,
UBE2W, UBE2Z, UBE3A, UBLCP1, UBP1, UBTF, UCHL5, UCK1, UCK2, UCKL1, UCN, UGP2, UHMK1, UIMC1, UNG, UROD, USH1C, USP1, USP14, USP24, USP28, USP32, USP6NL, USP7, USP9X,
VASN, VASP, VAV1, VAV2, VAV3, VCAM1, VCL, VDAC1, VDR, VEGFA, VEGFB, VGLL4, VPREB1, VPS35, VRK1, VRK3, VSX2, WAS, WASF1, WASF2, WASF3, WASL, WDCP, WDFY2, WDR64,
WDTC1, WEE1, WHRN, WIPF1, WIPF2, WNT1, WNT10B, WNT11, WNT2, WNT3, WNT3A, WNT5A, WNT9A, WNT9B, WRAP53, WRN, WRNIP1, WSB2, WT1, WWC1, WWOX, WWTR1, XIAP, XKR3, XPA,
XPO1, XRCC1, XRCC3, XRCC4, XRCC5, XRCC6, YAP1, YBX1, YES1, YIPF4, YTHDC1, YWHAB, YWHAE, YWHAG, YWHAH, YWHAQ, YWHAZ, YY1, ZAP70, ZBTB10, ZBTB16, ZDHHC16, ZEB1, ZEB2, ZFPM2,
ZFTA, ZFYVE1, ZFYVE19, ZGLP1, ZHX2, ZMIZ1, ZMYM2, ZNF143, ZNF274, ZNF384, ZNF423, ZNF436, ZNF44, ZNF48, ZNF501, ZNF577, ZNF622, ZNF629, ZNF649, ZNF746, ZNF77, ZRSR2, ZYX

Kinase: ABL1 (ABL proto-oncogene 1, non-receptor tyrosine kinase)
